Organism: Rattus norvegicus
Source: Rat Genome Database disease ontology annotations
Evidence codes: ISO sequence orthology

Genes annotated directly (15):
- Bmp4 (bone morphogenetic protein 4): ISO from ClinVar PMID:25741868
- Col4a1 (collagen type IV alpha 1 chain): ISO from ClinVar PMID:19344236
- Col9a1 (collagen type IX alpha 1 chain): ISO from ClinVar PMID:28492532
- Dmd (dystrophin): ISO from ClinVar PMID:25741868
- Eln (elastin): ISO from ClinVar PMID:10190538
- Fto (FTO, alpha-ketoglutarate dependent dioxygenase): sexual dimorphism, ISO PMID:26431034
- Idua (alpha-L-iduronidase): ISO from ClinVar PMID:11735025
- Lmna (lamin A/C): ISO PMID:24560417
- Mmp2 (matrix metallopeptidase 2): ISO PMID:23615040
- Nkx2-5 (NK2 homeobox 5): ISO PMID:22179962; ISO PMID:25438918
- Slc17a5 (solute carrier family 17 member 5): ISO from ClinVar
- Smad6 (SMAD family member 6): ISO from ClinVar PMID:16199547 | susceptibility, ISO from OMIM
- Tbx5 (T-box transcription factor 5): ISO from ClinVar PMID:10077612
- Trio (trio Rho guanine nucleotide exchange factor): ISO from ClinVar PMID:25741868
- Ttn (titin): ISO from ClinVar

Disease: aortic valve disease 2
A bicuspid aortic valve disease that has material basis in heterozygous mutation in the SMAD6 gene on chromosome 15q22.
Identifier: DOID:0080334
Synonyms: AOVD2; bicommissural aortic valve
Parent terms: is a autosomal dominant disease; is a bicuspid aortic valve disease
